Phenotype: Mitral regurgitation
Species: Homo sapiens
Database: Human Phenotype Ontology gene annotations
Description: An abnormality of the mitral valve characterized by insufficiency or incompetence of the mitral valve resulting in retrograde leaking of blood through the mitral valve upon ventricular contraction.
Identifier: HP:0001653
Synonyms: Mitral incompetence; Mitral insufficiency; Mitral valve insufficiency; Mitral valve regurgitation
Parent terms: is a Abnormal mitral valve physiology; is a Atrioventricular valve regurgitation

Genes with this phenotype in their diseases (182):
- ABCC6: arterial calcification, generalized, of infancy, 2 (OMIM:614473, 1/2)
- ABCG5 (ATP binding cassette subfamily G member 5): Homozygous familial hypercholesterolemia (ORPHA:391665, occasional)
- ABCG8: Homozygous familial hypercholesterolemia (ORPHA:391665, occasional)
- ACTC1: Atrial septal defect, ostium secundum type (ORPHA:99103, occasional)
- ADA2: Sneddon syndrome (ORPHA:820, frequent)
- ADAMTS10: Weill-Marchesani syndrome 1 (OMIM:277600); Weill-Marchesani syndrome (ORPHA:3449, occasional)
- ADAMTS17: Weill-Marchesani syndrome (ORPHA:3449, occasional)
- ADAMTSL2: Geleophysic dysplasia (ORPHA:2623, occasional)
- ADNP: ADNP-related multiple congenital anomalies - intellectual disability - autism spectrum disorder (OMIM:615873, 2/10)
- AGA: aspartylglucosaminuria (OMIM:208400)
- AHDC1: AHDC1-related intellectual disability - obstructive sleep apnea - mild dysmorphism syndrome (OMIM:615829, 1/4)
- AIP (AHR interacting HSP90 co-chaperone): Acromegaly (ORPHA:963, occasional)
- AKT3: Megalencephaly-polymicrogyria-postaxial polydactyly-hydrocephalus syndrome (ORPHA:83473, frequent)
- ALDH18A1 (aldehyde dehydrogenase 18 family member A1): Autosomal dominant cutis laxa (ORPHA:90348, frequent); Autosomal dominant spastic paraplegia type 9A (ORPHA:447753, occasional)
- ALPK3: cardiomyopathy, familial hypertrophic 27 (OMIM:618052, 2/2)
- ANKRD11: 16q24.3 microdeletion syndrome (ORPHA:261250, occasional)
- APOB: Homozygous familial hypercholesterolemia (ORPHA:391665, occasional)
- ARHGAP19: Charcot-Marie-Tooth disease type 2KK (OMIM:621466, 1/1)
- ARSB: mucopolysaccharidosis type 6 (OMIM:253200, 27/28)
- B3GALT6: spondyloepimetaphyseal dysplasia with joint laxity, type 1, with or without fractures (OMIM:271640)
- BAG3: myofibrillar myopathy 6 (OMIM:612954, 1/3)
- BANF1: Nestor-Guillermo progeria syndrome (OMIM:614008, 1/2)
- BAZ1B: Williams syndrome (ORPHA:904, frequent)
- BCL11A (BCL11 transcription factor A): 2p15p16.1 microdeletion syndrome (ORPHA:261349, occasional)
- BUD13: achalasia-progeroid syndrome (OMIM:621123, 1/4)
- BUD23: Williams syndrome (ORPHA:904, frequent)
- C4A: Behçet disease (ORPHA:117, occasional)
- CBL: CBL-related disorder (OMIM:613563)
- CCND2: Megalencephaly-polymicrogyria-postaxial polydactyly-hydrocephalus syndrome (ORPHA:83473, frequent)
- CCR1: Behçet disease (ORPHA:117, occasional)
- CHST14: Ehlers-Danlos syndrome, musculocontractural type 1 (OMIM:601776, 2/5)
- CHST3: spondyloepiphyseal dysplasia with congenital joint dislocations (OMIM:143095)
- CITED2: Atrial septal defect, ostium secundum type (ORPHA:99103, occasional)
- CLIC2: X-linked intellectual disability-cardiomegaly-congestive heart failure syndrome (ORPHA:324410, occasional)
- CLIP2: Williams syndrome (ORPHA:904, frequent)
- COL1A1: Classical Ehlers-Danlos syndrome (ORPHA:287, very rare)
- COL1A2: Cardiac-valvular Ehlers-Danlos syndrome (ORPHA:230851, very frequent); Ehlers-Danlos syndrome, cardiac valvular type (OMIM:225320)
- COL5A1: Classical Ehlers-Danlos syndrome (ORPHA:287, very rare)
- COL5A2 (collagen type V alpha 2 chain): Classical Ehlers-Danlos syndrome (ORPHA:287, very rare)
- COX7B: Microphthalmia with linear skin defects syndrome (ORPHA:2556, occasional)
- CRYAB: dilated cardiomyopathy 1II (OMIM:615184, 1/1)
- CTCF: CTCF-related neurodevelopmental disorder (ORPHA:363611, occasional)
- DCHS1: mitral valve prolapse, myxomatous 2 (OMIM:607829)
- DNAJC30: Williams syndrome (ORPHA:904, frequent)
- DNMT3A: Tatton-Brown-Rahman overgrowth syndrome (OMIM:615879, 1/13); Tatton-Brown-Rahman syndrome (ORPHA:404443, very rare)
- DOHH: neurodevelopmental disorder with microcephaly, cerebral atrophy, and visual impairment (OMIM:620066, 1/5)
- DSE: Ehlers-Danlos syndrome, musculocontractural type 2 (OMIM:615539)
- DST: congenital myopathy 29 (OMIM:621510, 1/7)
- DTNA: left ventricular noncompaction 1 (OMIM:604169)
- DZIP1: Myxomatous Mitral Valve Prolapse 3 (OMIM:610840)
- EIF4H: Williams syndrome (ORPHA:904, frequent)
- ELN: Williams syndrome (ORPHA:904, frequent); cutis laxa, autosomal dominant 1 (OMIM:123700); Williams-Beuren syndrome (OMIM:194050, frequent); 1 more
- ERAP1: Behçet disease (ORPHA:117, occasional)
- EXOSC5: cerebellar ataxia, brain abnormalities, and cardiac conduction defects (OMIM:619576, 3/3)
- FAS: Behçet disease (ORPHA:117, occasional)
- FBLN5: cutis laxa, autosomal dominant 2 (OMIM:614434); Autosomal dominant cutis laxa (ORPHA:90348, frequent)
- FBN1: Neonatal Marfan syndrome (ORPHA:284979, obligate); Marfan syndrome (OMIM:154700, 33/58); geleophysic dysplasia 2 (OMIM:614185); 4 more
- FBN2: congenital contractural arachnodactyly (OMIM:121050)
- FHL1: Uruguay faciocardiomusculoskeletal syndrome (OMIM:300280, 2/3)
- FKBP14: Ehlers-Danlos syndrome, kyphoscoliotic type, 2 (OMIM:614557, 1/5)
- FKBP6: Williams syndrome (ORPHA:904, frequent)
- FLNA: cardiac valvular dysplasia, X-linked (OMIM:314400, 23/30); Terminal osseous dysplasia-pigmentary defects syndrome (ORPHA:88630, very rare); FLNA-related X-linked myxomatous valvular dysplasia (ORPHA:555877, very frequent)
- FLNC: hypertrophic cardiomyopathy 26 (OMIM:617047, occasional); Familial isolated restrictive cardiomyopathy (ORPHA:75249, occasional)
- G6PC3: autosomal recessive severe congenital neutropenia due to G6PC3 deficiency (OMIM:612541, 1/12)
- GATA4: atrial septal defect 2 (OMIM:607941, 1/24); Atrial septal defect, ostium secundum type (ORPHA:99103, occasional)
- GATA6: Atrial septal defect, ostium secundum type (ORPHA:99103, occasional)
- GBA1: Gaucher disease type I (OMIM:230800, 33/69); Gaucher disease-ophthalmoplegia-cardiovascular calcification syndrome (ORPHA:2072, occasional)
- GLA: Fabry disease (ORPHA:324, frequent)
- GLB1: mucopolysaccharidosis type 4B (OMIM:253010, 5/9)
- GNPTAB: mucolipidosis type II (OMIM:252500, 1/5); Mucolipidosis type II (ORPHA:576, frequent); Mucolipidosis type III alpha/beta (ORPHA:423461, frequent)
- GNS: mucopolysaccharidosis type 3D (OMIM:252940, 1/3)
- GPR101: Acromegaly (ORPHA:963, occasional)
- GTF2I: Williams syndrome (ORPHA:904, frequent)
- GTF2IRD1: Williams syndrome (ORPHA:904, frequent)
- GTF2IRD2: Williams syndrome (ORPHA:904, frequent)
- HADHA: Mitochondrial trifunctional protein deficiency (ORPHA:746, occasional)
- HADHB: mitochondrial trifunctional protein deficiency 2 (OMIM:620300, 1/1); Mitochondrial trifunctional protein deficiency (ORPHA:746, occasional)
- HCCS (holocytochrome c synthase): Microphthalmia with linear skin defects syndrome (ORPHA:2556, occasional)
- HEPHL1 (hephaestin like 1): pili torti-developmental delay-neurological abnormalities syndrome (OMIM:261990, 1/1)
- HEXB: Sandhoff disease, infantile form (ORPHA:309155, occasional)
- HGD: Alkaptonuria (ORPHA:56, occasional)
- HLA-B: Behçet disease (ORPHA:117, occasional)
- IDUA: Hurler syndrome (OMIM:607014, 10/12); Hurler-Scheie syndrome (OMIM:607015)
- IFNGR1: Behçet disease (ORPHA:117, occasional)
- IL10: Behçet disease (ORPHA:117, occasional)
- IL12A: Behçet disease (ORPHA:117, occasional)
- IL12A-AS1: Behçet disease (ORPHA:117, occasional)
- IL23R: Behçet disease (ORPHA:117, occasional)
- IL6ST: immunodeficiency 94 with autoinflammation and dysmorphic facies (OMIM:619750, 1/1)
- IPO8: Loeys-Dietz syndrome (ORPHA:60030, occasional)
- IRX5: craniofacial dysplasia - osteopenia syndrome (OMIM:611174, 1/4)
- KDM2B: neurodevelopmental disorder with congenital cardiac defects and variable renal and ocular abnormalities (OMIM:621474, 2/8)
- KDM6B: neurodevelopmental disorder with coarse facies and mild distal skeletal abnormalities (OMIM:618505, 1/1)
- KIF20A (kinesin family member 20A): Familial isolated restrictive cardiomyopathy (ORPHA:75249, occasional)
- KLHL24: cardiomyopathy, familial hypertrophic, 29, with polyglucosan bodies (OMIM:620236, 3/8)
- KLRC4: Behçet disease (ORPHA:117, occasional)
- LDB3: cardiomyopathy, dilated, 2l (OMIM:621237, 2/2)
- LDLR: Homozygous familial hypercholesterolemia (ORPHA:391665, occasional)
- LDLRAP1: Homozygous familial hypercholesterolemia (ORPHA:391665, occasional)
- LIMK1: Williams syndrome (ORPHA:904, frequent)
- LMNA: dilated cardiomyopathy-hypergonadotropic hypogonadism syndrome (OMIM:212112, 1/1); Hutchinson-Gilford progeria syndrome (ORPHA:740, occasional); LMNA-related cardiocutaneous progeria syndrome (ORPHA:363618, very frequent)
- LMOD2: cardiomyopathy, dilated, 2G (OMIM:619897, 1/1)
- LOX (lysyl oxidase): aortic aneurysm, familial thoracic 10 (OMIM:617168, 1/10)
- LRPPRC: congenital lactic acidosis, Saguenay-Lac-Saint-Jean type (OMIM:220111, 1/10)
- LTBP2: Weill-Marchesani syndrome (ORPHA:3449, occasional)
- LTBP3: Geleophysic dysplasia (ORPHA:2623, occasional); geleophysic dysplasia 3 (OMIM:617809, 1/3)
- LZTR1: Noonan syndrome 10 (OMIM:616564, 1/12)
- MAN2B1: Alpha-mannosidosis, infantile form (ORPHA:309282, occasional)
- MAP3K7: cardiospondylocarpofacial syndrome (OMIM:157800); Cardiospondylocarpofacial syndrome (ORPHA:3238, very frequent)
- MAPK1: Noonan syndrome 13 (OMIM:619087, 1/7)
- MED16: Guillouet-Gordon syndrome (OMIM:621220, 2/20)
- MEFV (MEFV innate immunity regulator, pyrin): Behçet disease (ORPHA:117, occasional)
- METTL27: Williams syndrome (ORPHA:904, frequent)
- MLXIPL: Williams-Beuren syndrome (OMIM:194050, frequent)
- MTX2: mandibuloacral dysplasia progeroid syndrome (OMIM:619127, 2/7)
- MYH6: Atrial septal defect, ostium secundum type (ORPHA:99103, occasional)
- MYH7: dilated cardiomyopathy 1S (OMIM:613426, 2/23)
- MYL2: myopathy, myofibrillar, 12, infantile-onset, with cardiomyopathy (OMIM:619424, 2/4)
- MYPN: dilated cardiomyopathy 1KK (OMIM:615248, 1/11); Familial isolated restrictive cardiomyopathy (ORPHA:75249, occasional)
- NCF1: Williams syndrome (ORPHA:904, frequent)
- NDUFB11: Microphthalmia with linear skin defects syndrome (ORPHA:2556, occasional)
- NEXN: autosomal recessive dilated cardiomyopathy 2M (OMIM:621261, 1/2)
- NF1: Neurofibromatosis type 1 due to NF1 mutation or intragenic deletion (ORPHA:363700, very rare)
- NKAP: intellectual developmental disorder, X-linked, syndromic, Hackmann-Di Donato type (OMIM:301039, 3/10)
- NKX2-5: hypothyroidism, congenital, nongoitrous, 5 (OMIM:225250, 1/4); Atrial septal defect, ostium secundum type (ORPHA:99103, occasional)
- NRAP: dilated cardiomopathy 2N (OMIM:621595, 4/4)
- NSD1: Sotos syndrome (OMIM:117550, 1/8)
- PCSK9: Homozygous familial hypercholesterolemia (ORPHA:391665, occasional)
- PDSS1: deafness-encephaloneuropathy-obesity-valvulopathy syndrome (OMIM:614651, 2/2)
- PEX2 (peroxisomal biogenesis factor 2): peroxisome biogenesis disorder 5A (Zellweger) (OMIM:614866, 1/4)
- PIK3R2 (phosphoinositide-3-kinase regulatory subunit 2): Megalencephaly-polymicrogyria-postaxial polydactyly-hydrocephalus syndrome (ORPHA:83473, frequent); megalencephaly-polymicrogyria-polydactyly-hydrocephalus syndrome 1 (OMIM:603387)
- PKD1: polycystic kidney disease 1 (OMIM:173900, 51/163)
- PLD1: cardiac valvular defect, developmental (OMIM:212093, 2/6)
- POLG: progressive external ophthalmoplegia with mitochondrial DNA deletions, autosomal recessive 1 (OMIM:258450); sensory ataxic neuropathy, dysarthria, and ophthalmoparesis (OMIM:607459, 2/7)
- PPP1CB: Noonan syndrome-like disorder with loose anagen hair 2 (OMIM:617506, 1/8)
- PPP1R13L: arrhythmogenic cardiomyopathy with variable ectodermal abnormalities (OMIM:620519, 4/13)
- PRDM16: left ventricular noncompaction 8 (OMIM:615373, 1/3)
- PRG4: Camptodactyly-arthropathy-coxa-vara-pericarditis syndrome (ORPHA:2848, occasional)
- PTBP1: STAD syndrome (OMIM:621495, 2/2)
- PYROXD1: myofibrillar myopathy 8 (OMIM:617258, 1/9)
- RAF1: dilated cardiomyopathy 1NN (OMIM:615916, 10/10)
- REL: 2p15p16.1 microdeletion syndrome (ORPHA:261349, occasional)
- RFC2: Williams syndrome (ORPHA:904, frequent)
- RIT1: Noonan syndrome 8 (OMIM:615355, 2/6)
- RPL3L: cardiomyopathy, dilated, 2D (OMIM:619371, 3/5)
- RPL5: Diamond-Blackfan anemia 6 (OMIM:612561)
- RPS6KA3: Coffin-Lowry syndrome (OMIM:303600)
- RSPRY1: Progressive spondyloepimetaphyseal dysplasia-short stature-short fourth metatarsals-intellectual disability syndrome (ORPHA:457395, occasional)
- SDHD: Mitochondrial Complex II Deficiency Nuclear Type 3 (OMIM:619167, 1/1)
- SGO1: chronic atrial and intestinal dysrhythmia (OMIM:616201, 3/17)
- SKI: Shprintzen-Goldberg syndrome (ORPHA:2462, frequent)
- SLC22A5: systemic primary carnitine deficiency disease (OMIM:212140, 1/5)
- SMAD2: Loeys-Dietz syndrome (ORPHA:60030, occasional)
- SMAD3: Aneurysm-osteoarthritis syndrome (ORPHA:284984, frequent); aneurysm-osteoarthritis syndrome (OMIM:613795); Loeys-Dietz syndrome (ORPHA:60030, occasional)
- SMAD6: aortic valve disease 2 (OMIM:614823, 4/40)
- SOX5: Developmental and speech delay due to SOX5 deficiency (ORPHA:313892, occasional)
- SPEG: myopathy, centronuclear, 5 (OMIM:615959, 1/3)
- STAT4: Behçet disease (ORPHA:117, occasional)
- STX1A: Williams syndrome (ORPHA:904, frequent)
- TBL2: Williams syndrome (ORPHA:904, frequent)
- TBX20: Atrial septal defect, ostium secundum type (ORPHA:99103, occasional)
- TBX5: Holt-Oram syndrome (OMIM:142900, 4/4)
- TGFB2: Camurati-Engelmann disease 2 (OMIM:606631); Loeys-Dietz syndrome (ORPHA:60030, occasional)
- TGFB3: Rienhoff syndrome (OMIM:615582, 4/43); Loeys-Dietz syndrome (ORPHA:60030, occasional)
- TGFBR1: Loeys-Dietz syndrome (ORPHA:60030, occasional)
- TGFBR2: Loeys-Dietz syndrome (ORPHA:60030, occasional)
- THSD1: lymphatic malformation 13 (OMIM:620244, 2/4)
- TLL1: Atrial septal defect, ostium primum type (ORPHA:99106, frequent); Atrial septal defect, ostium secundum type (ORPHA:99103, occasional)
- TLR4: Behçet disease (ORPHA:117, occasional)
- TLR7: systemic lupus erythematosus 17 (OMIM:301080, 1/3)
- TMEM270: Williams syndrome (ORPHA:904, frequent)
- TNNI3: Familial isolated restrictive cardiomyopathy (ORPHA:75249, occasional)
- TNNT2: Familial isolated restrictive cardiomyopathy (ORPHA:75249, occasional)
- TPM1: dilated cardiomyopathy 1Y (OMIM:611878, 1/5)
- TWNK (twinkle mtDNA helicase): sensory ataxic neuropathy, dysarthria, and ophthalmoparesis (OMIM:607459, 2/7)
- TXNDC15: meckel syndrome 14 (OMIM:619879, 1/4)
- UBAC2 (UBA domain containing 2): Behçet disease (ORPHA:117, occasional)
- VPS33A: Mucopolysaccharidosis-like syndrome with congenital heart defects and hematopoietic disorders (ORPHA:505248, occasional)
- VPS37D: Williams syndrome (ORPHA:904, frequent)
- WBP4: NEURODEVELOPMENTAL DISORDER WITH HYPOTONIA, FEEDING DIFFICULTIES, FACIAL DYSMORPHISM, AND BRAIN ABNORMALITIES (OMIM:620852, 1/8)
- XPO1: 2p15p16.1 microdeletion syndrome (ORPHA:261349, occasional)
- ZMPSTE24 (zinc metallopeptidase STE24): Hutchinson-Gilford progeria syndrome (ORPHA:740, occasional)

Genes in whose patients this phenotype was looked for and not seen (1):
- EMILIN1 (elastin microfibril interfacer 1): arterial tortuosity-bone fragility syndrome (OMIM:620908, 0/6)
